# GO0002088 lens development in camera type eye

Organism: Homo sapiens
Source: miEAA, miRWalk GO mature

microRNAs (33):
hsa-miR-1-3p hsa-miR-10a-5p hsa-miR-10b-5p hsa-miR-125b-5p hsa-miR-130b-3p hsa-miR-132-3p hsa-miR-133b hsa-miR-148b-3p hsa-miR-155-5p hsa-miR-16-5p hsa-miR-17-5p hsa-miR-181a-5p hsa-miR-186-5p hsa-miR-18a-5p hsa-miR-19a-3p hsa-miR-19b-3p hsa-miR-204-5p hsa-miR-205-5p hsa-miR-20a-5p hsa-miR-21-5p hsa-miR-26a-5p hsa-miR-26b-5p hsa-miR-302b-3p hsa-miR-30a-5p hsa-miR-30c-5p
hsa-miR-320a-3p hsa-miR-335-5p hsa-miR-372-3p hsa-miR-590-5p hsa-miR-877-5p hsa-miR-92a-3p hsa-miR-93-5p hsa-miR-96-5p
